GO term: germinal center B cell differentiation
Species: Sus scrofa
Database: Gene Ontology annotations
Description: The process in which a B cell in the spleen acquires the specialized features of a germinal center B cell. Germinal center B cells are rapidly cycling B cells which have downregulated IgD expression and exhibit high levels of binding by peanut agglutinin (PNA).
Identifier: GO:0002314
Synonyms: germinal center B lymphocyte differentiation; germinal center B-cell differentiation; germinal center B-lymphocyte differentiation
Parent terms: is a mature B cell differentiation involved in immune response
Aspect: biological process
Evidence codes: IEA electronic annotation; ISS sequence or structural similarity

Genes annotated directly (4):
- CDH17 (cadherin 17): involved in, IEA
- IL21 (interleukin 21): involved in, IEA; ISS
- PHF14 (PHD finger protein 14): involved in, IEA
- POU2AF1 (POU class 2 homeobox associating factor 1): involved in, IEA
